# MP_ABNORMAL_SACRAL_VERTEBRAE_MORPHOLOGY

Organism: Mus musculus
Source: MSigDB 2026.2.Mm, Mammalian Phenotype Ontology

any structural anomaly of any or all of the bony segments of the spine located posterior to the lumbar vertebrae and anterior to the caudal vertebrae

Members (68):
Acvr2b, Arl4d, Asxl1, Asxl2, Axin1, Bmal1, Bmp7, Brdt, Chuk, Cpap, Dact1, Dmrt2, Dscc1, Dusp4, Efna1, Ezh2, Fgfr1, Gdf11, Gli3, Gsk3a, Gt(ROSA)26Sor, Hes7, Hoxa10, Hoxa11, Hoxc8,
Hoxd10, Hoxd11, Hoxd13, Hoxd9, Kat14, Kmt2a, Kmt5b, Lfng, Lrp6, Mecom, Mesp2, Mir196a-2, Mir196b, Mta1, Nacc1, Ndrg2, Npr3, Nrarp, Pcgf2, Pcsk5, Pex3, Polr1e, Prmt2, Prmt3, Psen1,
R3hdm1, Rbm22, Ror2, Rpl38, Sgo1, Slc6a5, Sp8, Spns2, St18, Stx8, Sulf2, T, Tacc3, Tfap4, Trmt10a, Usp42, Wnt3a, Zbtb16

Exact source: MP:0003050
